UBA3 (Homo sapiens): relations recorded in MSigDB transcription factor motif sets

UBA3 has its expression controlled by MAZ; PRRX2; TFAP2A; TFAP2C.